# Monosomy 7 Myelodysplasia and Leukemia Syndrome 2

Organism: Homo sapiens
Source: Rat Genome Database disease ontology annotations
Evidence codes: IAGP association of genotype and phenotype

Genes annotated directly (1):
- SAMD9 (sterile alpha motif domain containing 9): IAGP from ClinVar; IAGP from OMIM; IAGP from ClinVar PMID:16960814; 2 more

Identifier: DOID:9003302
Synonyms: M7MLS2
Parent terms: is a Monosomy 7 Myelodysplasia and Leukemia Syndrome
